Organism: Homo sapiens
Source: Harmonizome dataset Biocarta Pathways
Set type: pathway
Association: protein-pathway associations from curated pathways
Measurement: association by literature curation

Genes (14):
- CASP9 (caspase 9)
- APAF1 (apoptotic peptidase activating factor 1)
- BAD (BCL2 associated agonist of cell death)
- TP53 (tumor protein p53)
- CASP7 (caspase 7)
- BAX (BCL2 associated X, apoptosis regulator)
- BID (BH3 interacting domain death agonist)
- BCL2L1 (BCL2 like 1)
- CYCS (cytochrome c, somatic)
- ATM (ATM serine/threonine kinase)
- BCL2 (BCL2 apoptosis regulator)
- CASP3 (caspase 3)
- AKT1 (AKT serine/threonine kinase 1)
- CASP6 (caspase 6)

Gene set: apoptotic signaling in response to dna damage
Link: http://cgap.nci.nih.gov/Pathways/BioCarta/h_chemicalPathway
